Set: PPID
Species: Homo sapiens
Database: Harmonizome dataset Pathway Commons Protein-Protein Interactions
Description: peptidylprolyl isomerase D. The protein encoded by this gene is a member of the peptidyl-prolyl cis-trans isomerase (PPIase) family. PPIases catalyze the cis-trans isomerization of proline imidic peptide bonds in oligopeptides and accelerate the folding of proteins. This protein has been shown to possess PPIase activity and, similar to other family members, can bind to the immunosuppressant cyclosporin A. [provided by RefSeq, Jul 2008] (NCBI Entrez Gene Database, 5481)
Link: http://www.ncbi.nlm.nih.gov/gene/5481
Set type: interacting protein
Association: protein-protein associations from low-throughput or high-throughput protein-protein interaction data
Measurement: association by data aggregation

Genes (812):
AARS1, ABCE1, ABCF1, ABL2, ACACA, ACAT1, ACLY, ACO2, ACOT13, ACP1, ACSM3, ACTB, ACTBL2, ACTC1, ACTN4, ACTR2, ACTR3, ADAMTSL4, AFDN, AGFG1, AHNAK, AHSA1, AIMP2, AIP, AK2,
AKR1C1, AKR7A2, ALDH18A1, ALDH1B1, ALDOA, ALYREF, ANKHD1, ANKRD17, ANP32B, ANXA1, ANXA2, AP2A1, AP2A2, AP2B1, AP2M1, AP2S1, APOBEC3C, APOE, APP, APRT, AR, ARAF, ARF5, ARF6, ARHGEF1,
ARL2, ARPC3, ARPC4, ASNS, ATAD3A, ATP5F1A, ATP5F1B, ATP5F1C, ATP5ME, ATP5PO, ATP6V1B2, ATXN2L, AURKB, BAG2, BAG6, BCL2, BLVRB, BMP2K, BOLA2, BROX, BUB3, BYSL, BZW2, C1QBP, CACYBP,
CAD, CAND1, CAP1, CAPN1, CAPNS1, CAPRIN1, CAPZA1, CAPZB, CASKIN1, CBL, CBX3, CCAR1, CCT2, CCT3, CCT4, CCT5, CCT6A, CCT7, CCT8, CD2AP, CDC14B, CDC37, CDK1, CDK11A, CDK4,
CELF2, CENPF, CFL1, CHCHD3, CHD4, CHMP2A, CHMP4B, CHORDC1, CHUK, CIRBP, CKAP5, CLIC1, CLIC2, CLIC5, CLNS1A, CLTA, CLTB, CLTC, CNBP, CNN2, CNOT1, COASY, COMT, COPB1, COPE,
CORO1B, CORO1C, CPNE1, CPSF6, CPSF7, CRKL, CSE1L, CSNK1A1, CSNK2A1, CSNK2B, CTSD, CTSH, CTTN, CYCS, DAB2, DARS1, DAZAP1, DBN1, DDOST, DDX1, DDX17, DDX18, DDX21, DDX39B, DDX3X,
DDX42, DDX47, DDX5, DDX6, DECR1, DHX15, DHX16, DHX30, DIAPH1, DIMT1, DLD, DNAJB1, DNAJC7, DNM2, DNMT1, DRG1, DYNC1H1, EBNA1BP2, ECPAS, EDC4, EEF1B2, EEF1D, EEF1E1, EEF2, EFTUD2,
EIF2S1, EIF2S3, EIF3A, EIF3B, EIF3C, EIF3D, EIF3E, EIF3F, EIF3I, EIF3K, EIF3L, EIF4A1, EIF4A3, EIF4E, EIF4G1, EIF4G2, EIF4H, EIF5, EIF5B, ELAVL1, EMD, EMG1, ENO1, EPB41, EPN1,
EPRS1, EPS15, EPS15L1, ERLIN1, ERLIN2, ESD, ESR1, ESYT1, ESYT2, ETF1, FARSB, FASN, FAU, FBL, FBXO25, FDFT1, FEN1, FER, FERMT3, FES, FKBP4, FKBP5, FKBPL, FLNA, FLNB,
FLNC, FLOT1, FLOT2, FN1, FSCN1, FUBP1, FUBP3, FUS, G3BP1, G6PD, GALE, GALK1, GANAB, GAPDH, GAR1, GART, GCLC, GCN1, GDI2, GLMN, GLRX3, GLUD1, GMPS, GNAI3, GNB1L,
GOLGA7, GP1BB, GRB2, GRB7, GSK3B, GSTK1, GSTO1, GSTP1, GTF2B, GTPBP4, H1-10, H1-4, H1-5, H2AC1, H2AZ2, H2BC11, H2BC12L, H2BC13, H3-4, H4C6, HADHA, HAP1, HBA2, HBE1, HBG1,
HBG2, HBZ, HDAC1, HEATR1, HIP1, HIP1R, HK2, HMGA1, HMGB1, HMGB2, HNRNPA0, HNRNPA1, HNRNPA2B1, HNRNPA3, HNRNPAB, HNRNPC, HNRNPD, HNRNPDL, HNRNPF, HNRNPH1, HNRNPH2, HNRNPH3, HNRNPK, HNRNPL, HNRNPM,
HNRNPR, HNRNPU, HP1BP3, HPRT1, HSD17B10, HSF1, HSP90AA1, HSP90AB1, HSPA1B, HSPA5, HSPA8, HSPA9, HSPB1, HSPD1, HSPE1, HSPG2, IARS1, IDI1, IGF2BP1, IGF2BP2, IGF2BP3, IGF2R, IGHG1, IKBKB, IKBKG,
ILF2, ILF3, ILK, IMMT, IMPDH2, INPPL1, IPO4, IPO5, IPO7, IQGAP1, IST1, ITGA4, ITGA5, ITGAV, ITGB1, ITSN2, KANK2, KARS1, KAT7, KHSRP, KIDINS220, KIF2C, KPNA2, KPNB1, KRT1,
KRT10, KRT16, KRT18, KRT19, KRT2, KRT31, KRT5, KRT6A, KRT8, LARP1, LARS1, LASP1, LCP1, LDHA, LDHB, LGALS1, LMNA, LMNB1, LNX1, LONP1, LRBA, LRPPRC, LRRC59, LSM12, LSM3,
LYPLA1, MACF1, MACROD1, MACROH2A1, MAP4, MAPK1, MAPRE1, MARS1, MATR3, MBNL1, MCM2, MCM3, MCM5, MCM6, MCM7, MDH2, MDN1, MEMO1, MIF, MPP1, MRPL13, MRPL19, MRPS23, MRPS28, MRPS34,
MRPS6, MRTO4, MSN, MTHFD1, MTREX, MYBBP1A, MYH10, MYH9, MYL12B, MYL4, MYL6, MYO18A, NAA15, NAA38, NACA, NAPA, NAPG, NARS1, NAT10, NCAPG, NCBP1, NDUFA2, NDUFA5, NDUFA9, NDUFS1,
NDUFS3, NDUFV2, NECAP2, NHP2, NONO, NOP56, NOP58, NPM1, NQO1, NR3C1, NR3C2, NSUN2, NTPCR, NUCLEOLIN, NUDC, NUDT21, NUMA1, NUP155, NUP188, NUP205, NUP210, NUP214, NUP93, NUP98, OLA1,
PA2G4, PABPC1, PABPC4, PAFAH1B2, PAFAH1B3, PAICS, PARP1, PCBP1, PCBP2, PCM1, PCMT1, PCNA, PDAP1, PDCD10, PDCD5, PDCD6IP, PDHA1, PDHB, PDIA6, PDLIM5, PELP1, PES1, PFDN2, PFKL, PFKP,
PFN1, PGAM5, PGK1, PHB1, PHB2, PHF5A, PHGDH, PI4KA, PICALM, PIK3R2, PIN1, PKM, PLEC, PLK1, PMVK, PNP, POLR1C, POLR2C, PPA1, PPIA, PPIH, PPIL1, PPP1CA, PPP1CB, PPP1CC,
PPP2CA, PPP2R1A, PPP5C, PPT1, PRDX2, PRDX3, PRDX6, PRKCB, PRKDC, PRMT1, PRMT5, PRPF19, PRPF3, PRPF4, PRPF8, PRPS2, PRRC2C, PSAT1, PSMA1, PSMA2, PSMA3, PSMA4, PSMA5, PSMA6, PSMA7,
PSMB1, PSMB2, PSMB3, PSMB5, PSMB6, PSMC5, PSMC6, PSMD11, PSMD12, PSMD13, PSMD2, PSMD3, PSMD9, PSME3, PSMG1, PSMG2, PTBP1, PTGES3, PTPN11, PTPN23, PUF60, PUM1, PYCR1, QARS, QKI,
RAB10, RAB11B, RAB35, RAB5C, RAB7A, RAC1, RAC2, RACK1, RAE1, RAF1, RALY, RAN, RANBP1, RAP1B, RAP2B, RARS1, RAVER1, RBBP4, RBM12, RBM14, RBM3, RBM4, RBMX, RCC1, RCC2,
RFC4, RNH1, RPA1, RPA2, RPAP3, RPL10, RPL10A, RPL11, RPL12, RPL13, RPL13A, RPL14, RPL15, RPL17, RPL18, RPL18A, RPL19, RPL21, RPL22, RPL23A, RPL24, RPL26, RPL27A, RPL28, RPL29,
RPL3, RPL30, RPL31, RPL32, RPL35, RPL36, RPL38, RPL4, RPL5, RPL6, RPL7, RPL7A, RPL8, RPLP0, RPLP2, RPN1, RPS10, RPS11, RPS13, RPS14, RPS15, RPS15A, RPS16, RPS18, RPS19,
RPS2, RPS20, RPS21, RPS23, RPS24, RPS25, RPS26, RPS27, RPS28, RPS3, RPS3A, RPS4X, RPS5, RPS6, RPS7, RPS8, RPS9, RPSA, RSL1D1, RSU1, RTCB, RTRAF, RUVBL2, S100A1, S100A2,
S100A6, S100A7, S100A8, SAR1A, SAR1B, SARS1, SART3, SCAP, SCRIB, SDCBP, SDHA, SDHB, SEC22B, SEC23B, SEC24C, SEC31A, SEC61B, SEPTIN2, SEPTIN7, SEPTIN9, SET, SF1, SF3A3, SF3B1, SF3B3,
SFPQ, SH3GL3, SIPA1, SKP1, SLC25A1, SLC25A4, SLC25A5, SLC2A1, SLC3A2, SLIRP, SMAP2, SMARCA4, SMARCA5, SMCHD1, SMURF2, SMYD3, SNAP23, SND1, SNRNP200, SNRNP70, SNRPA, SNRPA1, SNRPB, SNRPD1, SNRPD2,
SNRPD3, SNRPE, SNRPF, SNU13, SNX3, SPTBN1, SRI, SRM, SRP14, SRP9, SRSF1, SRSF3, SRSF6, SRSF9, SSB, SSBP1, SSRP1, ST13, STAT5B, STIP1, STMN1, STOM, STON2, STUB1, STX4,
STXBP3, SUB1, SUPT5H, SYK, SYNCRIP, SYNE2, TAGLN2, TARDBP, TARS1, TARS2, TBC1D15, TCERG1, TCP1, TFAM, TFRC, TGM2, TIA1, TIAL1, TK1, TKT, TLN1, TMPO, TNPO1, TOMM34, TOP1,
TOP2A, TPM3, TPR, TRAP1, TRIM28, TTC4, TTC9C, TTLL12, TUBA1A, TUBA1B, TUBB, TUBB4B, TUBB6, TXN, U2AF1, U2AF2, UBAP2L, UBC, UBE2L3, UBE2M, UBE2N, UBE2NL, UBL5, UBR4, UCK2,
UNC45A, UPF1, USP15, USP19, USP39, UTP18, VAMP8, VAPA, VARS1, VASP, VCAM1, VCL, VCP, VDAC1, VDAC2, VIM, VPS26A, VPS28, VPS35, VTA1, WDR36, XPO1, XPO5, XRCC5, XRCC6,
YARS1, YBX1, YES1, YTHDF2, YWHAB, YWHAE, YWHAG, YWHAH, YWHAQ, YWHAZ, ZW10, ZYX
